SNORD81 (Homo sapiens): relations recorded in curated interaction databases

SNORD81 interacts with GAS5 (IntAct) [PMID 27184079]; RNA28S5 (IntAct) [PMID 27184079].